Organism: Rattus norvegicus
Source: Rat Genome Database disease ontology annotations
Evidence codes: ISO sequence orthology

Genes annotated directly (1):
- Ins2 (insulin 2): ISO from CTD; ISO from OMIM; ISO from ClinVar PMID:20133622

Disease: Hyperproinsulinemia
Identifier: DOID:9003282
Parent terms: is a diabetes mellitus
